# Fanconi anemia complementation group I

Organism: Danio rerio
Source: Alliance of Genome Resources disease annotations
Evidence codes: IEA electronic annotation

A Fanconi anemia that has material basis in homozygous or compound heterozygous mutation in the FANCI gene on chromosome 15q26.

Associated genes (1):
- fanci (FA complementation group I): implicated via orthology, IEA based on FANCI (Hsa)

Identifier: DOID:0111091
Synonyms: FANCI; FANCI-related disorder
Parent terms: is a autosomal recessive disease; is a Fanconi anemia
